Phenotype: Thoracolumbar interpediculate narrowness
Species: Homo sapiens
Database: Human Phenotype Ontology gene annotations
Description: A reduction of the distance between thoracolumbar vertebral pedicles.
Identifier: HP:0008484
Synonyms: Narrow thoracolumbar interpediculate distance
Parent terms: is a Narrow vertebral interpedicular distance

Genes with this phenotype in their diseases (1):
- NPR2 (natriuretic peptide receptor 2): acromesomelic dysplasia 1, Maroteaux type (OMIM:602875)
